microRNA set: GO0030284 estrogen receptor activity
Species: Mus musculus
Database: miEAA, miRWalk GO mature

microRNAs (2):
mmu-miR-503-5p, mmu-miR-26b-5p
